Organism: Drosophila melanogaster
Source: FlyEnrichr library GO Biological Process GeneRIF
Set type: genes linked to the term through PubMed papers that mention both

Genes (15):
- 192347
- asf1 (anti-silencing factor 1)
- HDAC1 (Histone deacetylase 1)
- Kdm2 (Lysine demethylase 2)
- Kdm4A (Lysine demethylase 4A)
- Kdm4B (Lysine demethylase 4B)
- Kdm5 (Lysine demethylase 5)
- Ku80 (Ku80)
- Lsd-1 (Lipid storage droplet-1)
- N (Notch)
- Nap1 (Nucleosome assembly protein 1)
- p53 (p53)
- RYBP (Ring and YY1 Binding Protein)
- Su(var)205 (Suppressor of variegation 205)
- Utx (Utx histone demethylase)

Set: histone demethylation (GO:0016577)
